Organism: Homo sapiens
Source: Orphanet rare diseases and associated genes

Associated genes (3):
- MT-ND6 (mitochondrially encoded NADH dehydrogenase 6): disease-causing germline mutation(s), PMID:8016139 PMID:8644732
- MT-ND4 (mitochondrially encoded NADH dehydrogenase 4): disease-causing germline mutation(s), PMID:8644732
- MT-ND3 (mitochondrially encoded NADH dehydrogenase 3): disease-causing germline mutation(s), PMID:19458970

Disease: Leber plus disease
A rare inherited mitochondrial disease characterized by the clinical features of Leber hereditary optic neuropathy in combination with other systemic or neurological abnormalities. These abnormalities include: postural tremor, motor disorder, multiple sclerosis-like syndrome, spinal cord disease, skeletal changes, Parkinsonism with dystonia, anarthria, motor and sensory peripheral neuropathy, spasticity, mild encephalopathy, and cardiac arrhythmias.
Identifier: ORPHA:99718
Parent terms: is a Mitochondrial disease with hypertrophic cardiomyopathy; is a Mitochondrial disease with dilated cardiomyopathy; is a Mitochondrial oxidative phosphorylation disorder due to a point mutation of mitochondrial DNA; is a Hereditary optic neuropathy
